# ZBTB25 (zinc finger and BTB domain containing 25) (part 1 of 3)

Organism: Homo sapiens
Source: GTRD 20.06
Method: at least one ChIP-seq meta-cluster of the factor in the promoter, -1000 to +100 bp from the transcription start site

Bound genes (7125):
A2M, AAAS, AADAT, AAR2, AARS1, AARS2, AASDH, ABCA1, ABCA17P, ABCA3, ABCB10, ABCB9, ABCC10, ABCC6, ABCD1, ABCD4, ABCE1, ABCF1, ABCG5, ABCG8, ABHD11, ABHD12, ABHD13, ABHD14A, ABHD14A-ACY1,
ABHD14B, ABHD16A, ABHD17A, ABHD17B, ABHD18, ABHD5, ABHD6, ABI2, ABITRAM, ABL1, ABLIM2, ABR, ABRAXAS1, ABRAXAS2, ABT1, ABTB1, ABTB2, AC002310.4, AC002456.1, AC002470.1, AC004069.1, AC004156.1, AC004233.1, AC004233.2, AC004597.1,
AC004771.3, AC004803.1, AC004825.2, AC004908.2, AC005229.4, AC005280.1, AC005288.1, AC005332.4, AC005342.1, AC005586.2, AC005696.1, AC005786.2, AC005920.1, AC006449.6, AC006483.2, AC006504.7, AC006960.3, AC007250.1, AC007601.2, AC007991.3, AC008406.3, AC008440.3, AC008443.4, AC008522.1, AC008543.5,
AC008572.1, AC008592.2, AC008686.1, AC008734.2, AC008735.2, AC008764.6, AC009093.4, AC009126.1, AC009133.2, AC009133.4, AC009309.1, AC009403.2, AC009509.2, AC009560.1, AC009570.1, AC009720.1, AC009961.1, AC010319.3, AC010319.5, AC010327.5, AC010336.1, AC010504.1, AC010654.1, AC010761.5, AC010976.1,
AC010997.3, AC010997.5, AC011374.1, AC011445.2, AC011450.1, AC011815.1, AC012306.2, AC012313.9, AC012366.1, AC012485.1, AC012506.2, AC012615.1, AC012676.3, AC013394.1, AC013546.1, AC015795.1, AC015802.5, AC015813.1, AC015813.4, AC015849.2, AC015967.1, AC016257.1, AC016405.2, AC016722.3, AC016738.1,
AC016773.1, AC017083.1, AC017100.1, AC017104.3, AC018553.2, AC018761.2, AC020656.1, AC020891.2, AC020910.5, AC020931.1, AC020978.4, AC021016.3, AC021594.2, AC022146.2, AC022364.1, AC022400.4, AC022509.4, AC022706.1, AC022784.3, AC023906.3, AC025048.1, AC025262.1, AC026401.2, AC026691.1, AC026803.2,
AC027031.2, AC040914.1, AC051619.8, AC064801.1, AC064807.3, AC064836.3, AC067750.1, AC067930.1, AC068205.2, AC068389.2, AC068418.1, AC068473.5, AC068675.1, AC068831.6, AC069213.1, AC073046.1, AC073842.2, AC073896.4, AC073957.1, AC074044.1, AC074212.1, AC074286.1, AC078802.1, AC078846.1, AC078962.3,
AC079305.1, AC079305.3, AC079447.1, AC083843.2, AC084018.1, AC084018.2, AC084871.1, AC087239.1, AC087289.2, AC087521.3, AC090115.1, AC090360.1, AC090527.3, AC090607.5, AC090844.2, AC091045.1, AC091062.1, AC091271.1, AC091979.2, AC092431.1, AC092675.2, AC092720.1, AC092807.3, AC092944.1, AC093248.1,
AC093503.1, AC093523.1, AC093904.1, AC096920.1, AC098850.2, AC098934.4, AC099343.2, AC099524.1, AC100791.1, AC100835.1, AC103952.1, AC104564.3, AC104662.2, AC104695.4, AC105137.2, AC106028.2, AC108134.2, AC108751.4, AC110769.2, AC111149.2, AC111182.1, AC112907.1, AC114271.1, AC114803.1, AC116025.2,
AC118553.1, AC118658.1, AC120024.1, AC120498.9, AC121761.2, AC124276.1, AC125603.1, AC126755.3, AC126763.1, AC127002.2, AC131235.3, AC133550.3, AC133552.5, AC133919.2, AC134312.6, AC134682.1, AC134772.1, AC135048.3, AC135050.5, AC135178.4, AC137590.2, AC137630.3, AC138932.5, AC139149.1, AC139530.1,
AC145285.3, AC211476.2, AC233992.3, AC242426.2, AC242426.3, AC243585.2, AC244453.2, AC245014.3, AC245052.1, AC254629.1, AC254633.1, ACACA, ACAD10, ACAD8, ACAD9, ACAP2, ACAP3, ACBD4, ACBD5, ACIN1, ACKR2, ACLY, ACO1, ACOT13, ACOT2,
ACOT7, ACOX1, ACOX2, ACOX3, ACP2, ACSF3, ACSL3, ACSL4, ACSL6, ACSM2B, ACSS2, ACSS3, ACTB, ACTG1, ACTL6B, ACTMAP, ACTN2, ACTN4, ACTR3, ACTR3C, ACTR6, ACTR8, ACTRT3, ACVR1, ACVR2A,
ACY1, ACYP2, ADA, ADAM17, ADAM28, ADAM29, ADAMTS6, ADAMTSL5, ADAP1, ADAP2, ADAT1, ADAT2, ADAT3, ADCK2, ADCY6, ADCY6-DT, ADGRB3, ADGRF3, ADGRL1-AS1, ADH4, ADNP, ADO, ADORA2A, ADPGK, ADPRHL1,
ADPRM, ADPRS, ADRA1D, ADRA2C, ADRM1, ADSL, ADSS1, AEN, AFF1, AFF4, AFF4-DT, AFG3L2, AFP, AFTPH, AGAP3, AGBL2, AGBL5, AGBL5-AS1, AGFG1, AGK, AGK-DT, AGMAT, AGO2, AGO3, AGRN,
AGT, AGXT, AHCYL1, AHDC1, AHR, AHSA2P, AIDA, AIFM2, AIMP2, AIP, AIRIM, AK6, AKAIN1, AKAP1, AKAP1-DT, AKAP10, AKAP11, AKAP17A, AKAP19, AKAP3, AKAP8, AKAP9, AKIRIN2, AKR1A1, AKR1C1,
AKR1C4, AKR7A2, AKT1S1, AKT2, AKTIP, AL008635.1, AL008718.2, AL009181.1, AL020996.1, AL020997.2, AL022157.1, AL023803.3, AL023806.1, AL023881.1, AL031432.3, AL031665.2, AL031848.2, AL034428.1, AL049597.2, AL049780.2, AL050320.1, AL109945.1, AL117379.1, AL118558.3, AL121906.1,
AL132711.1, AL133396.2, AL137802.2, AL137856.1, AL138831.2, AL138966.2, AL139035.1, AL139246.4, AL139384.2, AL157371.1, AL157400.3, AL158211.3, AL160290.1, AL160313.1, AL161668.1, AL161669.1, AL161729.1, AL162591.2, AL353622.2, AL353708.1, AL353708.3, AL354813.1, AL354892.2, AL355001.2, AL355075.4,
AL355303.1, AL355472.2, AL356310.1, AL356652.1, AL358933.1, AL359182.1, AL359878.1, AL360012.1, AL360270.3, AL365356.4, AL390294.1, AL392046.1, AL445685.1, AL451085.1, AL513165.1, AL513211.1, AL513320.1, AL590714.1, AL590787.1, AL592402.1, AL596094.1, AL627171.1, AL645608.1, AL691482.3, AL731577.2,
AL731684.1, AL732314.6, AL807740.1, ALAD, ALAS1, ALB, ALCAM, ALDH1B1, ALDH1L1, ALDH1L1-AS2, ALDH3A2, ALDH7A1, ALDOA, ALG1, ALG10, ALG10B, ALG11, ALG13, ALG3, ALG5, ALG8, ALKBH1, ALKBH2, ALKBH3-AS1, ALKBH4,
ALKBH5, ALOX12B, ALOX12P2, ALOXE3, ALS2, ALYREF, AMBP, AMBRA1, AMD1, AMER3, AMFR, AMMECR1L, AMN1, AMN1-AS1, AMOTL2, ANAPC10, ANAPC11, ANAPC16, ANAPC5, ANGEL1, ANGEL2, ANGPTL8, ANKAR, ANKFY1, ANKHD1,
ANKIB1, ANKLE2, ANKRD1, ANKRD11, ANKRD12, ANKRD13D, ANKRD16, ANKRD2, ANKRD20A3P, ANKRD20A5P, ANKRD23, ANKRD24, ANKRD34A, ANKRD34C-AS1, ANKRD36, ANKRD36B, ANKRD39, ANKRD40, ANKRD44, ANKRD50, ANKRD52, ANKRD54, ANKRD63, ANKS3, ANKUB1,
ANO10, ANO8, ANP32A, ANXA2R, ANXA9, AOC2, AOC4P, AOPEP, AP000757.2, AP000769.2, AP000781.1, AP000894.4, AP000936.1, AP001062.2, AP001107.5, AP001160.3, AP001267.1, AP001267.2, AP001412.1, AP001437.1, AP001453.1, AP001972.4, AP002478.2, AP003031.1, AP003068.1,
AP003119.3, AP003419.3, AP004609.3, AP1B1, AP1G1, AP1G2, AP1M1, AP1M2, AP2B1, AP2S1, AP3B2, AP3S2, AP4B1, AP4E1, AP4M1, AP5B1, AP5M1, AP5S1, AP5Z1, APBA3, APEH, API5, APLP2, APMAP, APOA1,
APOB, APOC2, APOC3, APOO, APTR, AQP3, AQR, ARB2A, AREL1, ARF3, ARF5, ARF6, ARFGAP1, ARFGEF2, ARFIP1, ARFRP1, ARGLU1, ARHGAP1, ARHGAP11A, ARHGAP11B-DT, ARHGAP24, ARHGAP26, ARHGAP29, ARHGAP32, ARHGAP4,
ARHGAP40, ARHGAP42, ARHGAP44, ARHGAP45, ARHGDIA, ARHGEF1, ARHGEF11, ARHGEF12, ARHGEF16, ARHGEF17, ARHGEF17-AS1, ARHGEF2, ARHGEF2-AS1, ARHGEF28, ARHGEF37, ARHGEF39, ARHGEF7, ARID1A, ARID1B, ARID2, ARID4A, ARID4B, ARIH1, ARIH2OS, ARK2N,
ARL14EP, ARL16, ARL2BP, ARL6IP1, ARL6IP4, ARL6IP6, ARL8A, ARL8B, ARMC1, ARMC10, ARMC12, ARMC5, ARMC6, ARMC8, ARMC9, ARMH3, ARMH4, ARNT, ARPC1A, ARPC5L, ARPP19, ARRB1, ARRDC1, ARRDC1-AS1, ARRDC2,
ARRDC3, ARRDC3-AS1, ARSB, ART5, ARV1, ARX, ASB1, ASB13, ASB16-AS1, ASB6, ASB8, ASCC1, ASCC2, ASF1A, ASF1B, ASGR1, ASIC1, ASL, ASNSD1, ASPH, ASPHD1, ASPSCR1, ASTL, ASXL1, ASXL2,
ATAD2, ATAD3A, ATAD3B, ATAD5, ATF1, ATF3, ATF4, ATF6, ATF6-DT, ATF7-NPFF, ATF7IP2, ATG101, ATG13, ATG14, ATG16L1, ATG16L2, ATG3, ATG4B, ATG5, ATG7, ATIC, ATL1, ATL2, ATMIN, ATN1,
ATOH8, ATP11A, ATP11B, ATP13A1, ATP13A4, ATP1A1-AS1, ATP2B4, ATP2C1, ATP5F1E, ATP5IF1, ATP5MC1, ATP5MC2, ATP5MF, ATP5MF-PTCD1, ATP5MG, ATP5MJ, ATP5PF, ATP6V0A1, ATP6V0B, ATP6V0C, ATP6V0D1, ATP6V0D1-DT, ATP6V1B2, ATP6V1D, ATP6V1E2,
ATP6V1G2, ATP6V1G2-DDX39B, ATP6V1H, ATP7B, ATP8B1-AS1, ATPAF1, ATPAF2, ATPSCKMT, ATR, ATRN, ATXN1, ATXN1L, ATXN2, ATXN2L, ATXN7L2, ATXN7L3, ATXN7L3B, AUP1, AURKA, AURKAIP1, AVEN, AVPI1, AXIN1, AXIN2, AZI2,
AZIN1, B3GALNT2, B3GALT6, B3GALT9, B3GAT3, B3GLCT, B3GNT2, B4GALT6, B4GALT7, B9D1, BACC1, BACE1, BAG1, BAG3, BAG5, BAG6, BAIAP2, BAIAP2-DT, BAMBI, BANF1, BANP, BAP1, BARD1, BARHL1, BATF2,
BAZ1A-AS1, BAZ1B, BAZ2A, BBC3, BBIP1, BBLN, BBOX1, BBS1, BCAM, BCAN-AS2, BCAP31, BCAR1, BCAS2, BCAS3, BCAS4, BCAT1, BCDIN3D, BCKDHA, BCKDK, BCL2L1, BCL2L11, BCL2L13, BCL6, BCL7B, BCL7C,
BCL9L, BCO2, BCORL1, BCS1L, BCYRN1, BDH2, BECN1, BEND3, BEND6, BEND7, BET1L, BFAR, BFSP1, BHLHA15, BICD1, BICD2, BICDL1, BICDL2, BICRA, BICRA-AS2, BICRAL, BIN1, BIRC2, BIRC5, BIRC6,
BIVM, BKGD, BLOC1S1, BLOC1S5, BLOC1S5-TXNDC5, BLOC1S6, BLTP2, BLTP3B, BLTP3B-DT, BLZF1, BMERB1, BMF, BMI1, BMP1, BMP4, BMP6, BMPR1A, BMPR2, BMS1, BMS1P4, BMS1P4-AGAP5, BNIP1, BNIP3, BOD1, BOD1L1,
BORA, BORCS5, BORCS7, BORCS8, BPHL, BPIFA4P, BPNT1, BRAP, BRAT1, BRCA1, BRD10, BRD3, BRD9, BRF1, BRF2, BRI3BP, BRIX1, BRME1, BRMS1, BROX, BRPF1, BRPF3, BRSK2, BRWD1, BRWD3,
BSN-DT, BSX, BTBD1, BTBD2, BTG1, BTK, BTNL12P, BUB1, BUB1B, BUB3, BUD13, BUD13-DT, BUD31, BX284668.6, BX323046.1, BZW1, BZW1-AS1, C10orf88, C11orf24, C11orf58, C11orf65, C11orf68, C11orf71, C11orf97, C11orf98,
C12orf57, C12orf76, C14orf93, C15orf40, C16orf86, C17orf114, C18orf54, C19orf12, C19orf47, C19orf53, C19orf67, C19orf73, C1D, C1GALT1C1L, C1orf105, C1orf122, C1orf159, C1orf35, C1orf53, C1QBP, C1QTNF1, C1QTNF6, C1RL, C2, C22orf39,
C22orf46P, C2CD2, C2CD3, C2CD4A, C2CD5, C2orf15, C2orf68, C2orf76, C3, C3orf38, C3orf49, C4orf36, C5AR1, C5orf15, C5orf24, C5orf47, C6orf120, C6orf62, C6orf89, C7orf25, C8G, C8orf33, C8orf76, C8orf82, C9orf163,
C9orf43, C9orf85, CA10, CA5A, CAAP1, CAB39, CAB39L, CABIN1, CABLES1, CABLES2, CABP1, CABP1-DT, CACNB1, CACNG2, CACTIN, CACYBP, CADM1, CADM2, CADPS, CALB1, CALCOCO1, CALM1, CALM3, CALU, CAMK2G,
CAMK2N1, CAMLG, CAMTA2, CAND1, CANX, CAPG, CAPN1, CAPN1-AS1, CAPN10, CAPN15, CAPNS1, CAPRIN1, CAPZA2, CAPZB, CARD10, CARD19, CARM1, CARMIL2, CARS1, CARS2, CASC2, CASC3, CASK, CASKIN2, CASP10,
CASP2, CASP4, CASP9, CAST, CASTOR2, CASTOR3P, CASZ1, CATIP, CATSPERD, CATSPERG, CBFA2T2, CBLC, CBLN3, CBX1, CBX2, CBX3P2, CBX4, CBX8, CBY1, CC2D1A, CC2D1B, CC2D2B, CCAR1, CCAR2, CCDC102B,
CCDC106, CCDC107, CCDC117, CCDC12, CCDC121, CCDC124, CCDC126, CCDC127, CCDC144CP, CCDC15, CCDC150, CCDC157, CCDC159, CCDC186, CCDC22, CCDC25, CCDC43, CCDC47, CCDC51, CCDC57, CCDC59, CCDC66, CCDC69, CCDC7, CCDC71,
CCDC78, CCDC82, CCDC86, CCDC86P2, CCDC88A, CCDC88C, CCDC9, CCDC91, CCDC92, CCDC92B, CCDC97, CCDC9B, CCL16, CCL3-AS1, CCM2, CCN1, CCN2, CCNC, CCND1, CCND3, CCNG2, CCNH, CCNI, CCNJL, CCNK,
CCNL1, CCNP, CCNQ, CCNT1, CCNT2, CCNYL1, CCR10, CCT2, CCT4, CCT5, CCT6A, CCT8, CCZ1, CCZ1B, CD300LG, CD37, CD68, CD8A, CDAN1, CDC16, CDC25B, CDC25C, CDC26, CDC34, CDC37L1,
CDC37L1-DT, CDC42, CDC42BPB, CDC42EP1, CDC42EP3, CDC42EP4, CDC42P1, CDC42SE1, CDC42SE2, CDC6, CDC73, CDCA4, CDCA5, CDH13-AS2, CDH23, CDH24, CDIP1, CDIPT, CDIPTOSP, CDK11A, CDK11B, CDK12, CDK13, CDK14, CDK4,
CDK5, CDK5R1, CDK5RAP1, CDK9, CDKL3, CDKL4, CDKN1B, CDKN2AIP, CDKN2C, CDR2, CDR2L, CDRT15P3, CDS2, CDT1, CDV3, CDYL, CDYL-AS1, CEACAM16-AS1, CEBPA, CEBPA-DT, CEBPB, CEBPB-AS1, CEBPG, CELF1, CELF3,
CELSR1, CELSR3, CENPB, CENPM, CENPQ, CENPS, CENPS-CORT, CENPT, CENPU, CEP120, CEP126, CEP135, CEP15, CEP170, CEP170B, CEP290, CEP350, CEP43, CEP57, CEP57L1, CEP70, CEP76, CEP89, CEP95, CEPT1,
CERS4, CERS5, CERS6, CES2, CES3, CETN3, CETN3-AS1, CFAP20, CFAP210, CFAP263, CFAP298, CFAP298-TCP10L, CFAP36, CFAP410, CFAP43, CFAP46, CFAP52, CFAP54, CFAP57, CFAP65, CFAP68, CFAP74, CFAP77, CFAP97, CFB,
CFDP1, CFL1, CGGBP1, CGN, CGRRF1, CHAC2, CHAF1B, CHCHD1, CHCHD4, CHCHD5, CHCHD7, CHCT1, CHD1L, CHD2, CHD4, CHD6, CHD8, CHD9, CHDH, CHERP, CHFR, CHIT1, CHKA, CHKB, CHKB-DT,
CHLSN, CHMP1B, CHMP2A, CHMP4A, CHMP4B, CHMP5, CHMP6, CHMP7, CHN2, CHORDC1, CHP1, CHPF, CHPF2, CHRAC1, CHRNA4, CHRNA7, CHRNB1, CHRNB2, CHST12, CHST15, CHST3, CHST8, CHTF18, CHTF8, CHTOP,
CIAO1, CIAO2B, CIAO3, CIAPIN1, CIB4, CIC, CIDECP1, CILK1, CIMIP2B, CINP, CIP2A, CIPC, CIRBP, CISD1, CISD2, CISD3, CISH, CIT, CITED2, CKAP4, CKAP5, CKMT2-AS1, CLASP1, CLCF1, CLCN3,
CLCN6, CLCN7, CLDN14, CLDN6, CLDND1, CLDND2, CLIC1, CLIC4, CLK2, CLK3, CLK4, CLN3, CLNS1A, CLOCK, CLP1, CLPP, CLSTN1, CLTB, CLTC, CLUH, CLUL1, CMTM3, CMTM8, CMTR1, CNBD2,
CNDP2, CNEP1R1, CNIH1, CNIH2, CNIH4, CNKSR3, CNNM2, CNNM4, CNOT10, CNOT11, CNOT12, CNOT2, CNOT6, CNOT9, CNP, CNPPD1, CNPY4, CNST, CNTD1, CNTNAP1, CNTNAP5, CNTNAP5-DT, CNTRL, COA1, COA3,
COA5, COA6, COA6-AS1, COA7, COA8, COASY, COG2, COG3, COG4, COG8, COIL, COL18A1-AS2, COL27A1, COL9A2, COMMD1, COMMD2, COMMD3, COMMD3-BMI1, COMMD4, COMMD5, COMMD9, COMT, COMTD1, COPA, COPB1,
COPS2, COPS4, COPS5, COPS6, COPS7A, COPS7B, COPS8, COPS8-DT, COPZ1, COQ4, COQ5, COQ8B, COQ9, CORO1B, CORO2A, CORO7, CORO7-PAM16, COX10, COX10-DT, COX11, COX16, COX18, COX4I1, COX5A, COX7A2,
COX7B, COX7C, COXFA4L3, CPAMD8, CPAP, CPB2, CPD, CPEB3, CPED1, CPLX2, CPNE1, CPNE3, CPNE8, CPPED1, CPSF1, CPSF3, CPSF4, CPSF4L, CPSF6, CPSF7, CRACD, CRAT, CREB1, CREB3, CREB3L4,
CREBBP, CREBL2, CREBZF, CRELD1, CREM, CRHR1, CRIP1, CRIPTO, CRK, CRKL, CRLF3, CRLS1, CROCCP2, CROCCP3, CROT, CRTC1, CRTC2, CRYGC, CRYZ, CS, CSAD, CSHL1, CSK, CSKMT, CSMD3,
CSNK1A1, CSNK1D, CSNK1E, CSNK1G1, CSNK1G2, CSNK2A2, CSPP1, CSRNP2, CST3, CST5, CST9, CSTF1, CSTF2T, CSTF3, CSTF3-DT, CSTPP1, CTBP1-DT, CTCF, CTDNEP1, CTDP1, CTDSP1, CTDSP2, CTDSPL2, CTIF, CTNNB1,
CTNNBIP1, CTNNBL1, CTNND1, CTPS1, CTR9, CTSA, CTSB, CTSC, CTSD, CTTN, CTU2, CTXN2, CUEDC1, CUEDC2, CUL1, CUL2, CUL3, CUL4A, CUL5, CUL7, CUTA, CUX1, CWC15, CWC22, CWF19L1,
CXCL12, CXorf58, CXXC1, CXXC5, CXXC5-AS1, CYB5R4, CYBC1, CYCS, CYGB, CYLD, CYP20A1, CYP2E1, CYP2W1, CYP3A43, CYP4V2, CYP51A1, CYP51A1-AS1, CYREN, CYRIB, CYSRT1, CYTH1, CYTH2, D2HGDH, DAB1, DAB2,
DAGLB, DALRD3, DAP-DT, DAPK2, DAPK3, DAZAP1, DAZAP2, DBF4, DBI, DBN1, DBNDD2, DBNL, DBP, DCAF1, DCAF11, DCAF13, DCAF16, DCAF17, DCAF7, DCAKD, DCBLD1, DCBLD2, DCLRE1B, DCLRE1C, DCP1A,
DCP1B, DCPH1, DCTN2, DCTN5, DCUN1D2, DCUN1D3, DCUN1D4, DCUN1D5, DCXR, DCXR-DT, DDB1, DDIT3, DDIT4, DDOST, DDX1, DDX11L10, DDX11L5, DDX18, DDX19A, DDX19A-DT, DDX19B, DDX23, DDX27, DDX41, DDX42,
DDX46, DDX5, DDX51, DDX55, DDX59, DDX59-AS1, DDX6, DEAF1, DECR2, DEDD, DEK, DENND10, DENND1C, DENND4A, DENND4B, DENND5A, DENND5B-AS1, DENR, DEPDC5, DERL2, DET1, DEXI, DFFA, DGAT1, DGAT2,
DGCR8, DGKA, DGKE, DGKQ, DGKZ, DGUOK, DHDDS, DHFR, DHPS, DHRS11, DHRS13, DHRS2, DHRS4, DHRS4-AS1, DHRS4L2, DHX16, DHX30, DHX32, DHX33, DHX35, DHX40, DHX8, DIAPH1, DIAPH1-AS1, DIDO1,
DIMT1, DIP2A, DIP2B, DIPK1A, DISP2, DIXDC1, DKC1, DLC1, DLD, DLG1, DLG1-AS1, DLGAP4, DLGAP4-AS1, DLL1, DLST, DMAC2, DMAC2L, DMAP1, DMKN, DMTF1, DMTF1-AS1, DMTN, DMXL1, DNAAF1, DNAAF19,
DNAAF3, DNAAF4, DNAAF4-CCPG1, DNAAF5, DNAAF8, DNAAF9, DNAH14, DNAI1, DNAJA3, DNAJB1, DNAJB11, DNAJB2, DNAJB6, DNAJC10, DNAJC14, DNAJC16, DNAJC19, DNAJC2, DNAJC25, DNAJC25-GNG10, DNAJC27, DNAJC27-AS1, DNAJC5, DNAJC7, DNAJC8,
DNAJC9-AS1, DNASE1, DNASE1L1, DNER, DNM1L, DNM2, DNMT3A, DNMT3B, DNPEP, DNPEP-AS1, DOC2A, DOCK6, DOCK8, DOK1, DOLPP1, DONSON, DOP1A, DOP1B, DOT1L, DPH1, DPH5, DPH5-DT, DPH6, DPH6-DT, DPH7,
DPM3, DPP8, DPP9, DPY19L1, DPY19L4, DPY30, DR1, DRAM2, DRAP1, DRC10, DRC2, DRD3, DRG1, DRG2, DSCAML1, DSCR9, DSP, DSP-AS1, DST, DSTN, DSTYK, DTD1, DTL, DTNB, DTWD1,
DTX4, DTYMK, DUS1L, DUSP11, DUSP7, DVL1, DVL2, DVL3, DXO, DYM, DYNC1LI2, DYNC1LI2-DT, DYNLL1, DYNLT2, DYRK1A, DYRK4, DZANK1, DZIP3, E2F1, E2F3, E2F6, E4F1, EAF1, EAPP, EARS2,
EBAG9, EBLN3P, EBNA1BP2, EBPL, ECD, ECE1, ECE2, ECH1, ECHDC2, ECI1, ECPAS, ECSIT, ECT2, EDC4, EDF1, EEA1, EEF1A1, EEF1A1P23, EEF1AKMT2, EEF1B2, EEF1D, EEF2, EEFSEC, EEIG1, EEPD1,
EFCAB13, EFCAB14, EFL1, EFNA1, EFNA3, EFNB1, EFR3B, EFTUD2, EGLN2, EHBP1, EHD1, EHHADH, EHMT1, EHMT2, EIF1, EIF1AD, EIF1B, EIF2A, EIF2AK4, EIF2B2, EIF2B4, EIF2B5, EIF2D, EIF2S1, EIF2S3,
EIF3A, EIF3D, EIF3E, EIF3F, EIF3G, EIF3H, EIF3J, EIF3J-DT, EIF3K, EIF3L, EIF4A1, EIF4A2, EIF4A3, EIF4E2, EIF4EBP2, EIF4G1, EIF5, EIF5B, EIF6, EIPR1, ELAVL1, ELF1, ELF2, ELF3, ELL,
ELL3, ELMOD3, ELOA, ELOC, ELOVL1, ELOVL6, ELP1, ELP2, ELP3, ELP5, ELP6, EMC1, EMC1-AS1, EMC3, EMC7, EMC8, EMC9, EME2, EMG1, EMG1-1, EMILIN2, EML2-AS1, EMX1, ENC1, ENDOG,
ENGASE, ENKD1, ENO1, ENO2, ENO3, ENOPH1, ENOSF1, ENOX2, ENPP3, ENSG00000004866, ENSG00000063587, ENSG00000064489, ENSG00000100101, ENSG00000105889, ENSG00000111671, ENSG00000115239, ENSG00000116957, ENSG00000120709, ENSG00000124593, ENSG00000126861, ENSG00000139323, ENSG00000140650, ENSG00000141858, ENSG00000144455, ENSG00000151327,
ENSG00000154874, ENSG00000158169, ENSG00000163156, ENSG00000164053, ENSG00000165121, ENSG00000167807, ENSG00000169093, ENSG00000170919, ENSG00000172014, ENSG00000173366, ENSG00000178882, ENSG00000180385, ENSG00000181135, ENSG00000181741, ENSG00000182621, ENSG00000184220, ENSG00000186301, ENSG00000186854, ENSG00000187534, ENSG00000188002, ENSG00000196096, ENSG00000196295, ENSG00000196605, ENSG00000197536, ENSG00000197670,
ENSG00000197912, ENSG00000197943, ENSG00000198211, ENSG00000200084, ENSG00000203709, ENSG00000203761, ENSG00000205794, ENSG00000206417, ENSG00000206828, ENSG00000213160, ENSG00000213204, ENSG00000213228, ENSG00000213888, ENSG00000214369, ENSG00000214646, ENSG00000214900, ENSG00000214999, ENSG00000215110, ENSG00000215154, ENSG00000215158, ENSG00000215221, ENSG00000215483, ENSG00000216621, ENSG00000223398, ENSG00000223473,
ENSG00000223508, ENSG00000223546, ENSG00000223725, ENSG00000223745, ENSG00000223768, ENSG00000224032, ENSG00000224043, ENSG00000224086, ENSG00000224093, ENSG00000224311, ENSG00000224321, ENSG00000224358, ENSG00000224467, ENSG00000224505, ENSG00000224647, ENSG00000224897, ENSG00000224916, ENSG00000224988, ENSG00000225506, ENSG00000225511, ENSG00000225640, ENSG00000225650, ENSG00000225806, ENSG00000225880, ENSG00000225969,
ENSG00000225979, ENSG00000226200, ENSG00000226239, ENSG00000226242, ENSG00000226386, ENSG00000226435, ENSG00000227036, ENSG00000227398, ENSG00000227540, ENSG00000227589, ENSG00000227775, ENSG00000227790, ENSG00000228144, ENSG00000228175, ENSG00000228274, ENSG00000228288, ENSG00000228293, ENSG00000228327, ENSG00000228350, ENSG00000228432, ENSG00000228616, ENSG00000228624, ENSG00000228782, ENSG00000228816, ENSG00000228839,
ENSG00000228933, ENSG00000229143, ENSG00000229273, ENSG00000229498, ENSG00000229582, ENSG00000229609, ENSG00000229862, ENSG00000229922, ENSG00000229931, ENSG00000229947, ENSG00000230091, ENSG00000230185, ENSG00000230216, ENSG00000230438, ENSG00000230530, ENSG00000230641, ENSG00000230647, ENSG00000230695, ENSG00000231113, ENSG00000231154, ENSG00000231170, ENSG00000231196, ENSG00000231207, ENSG00000231294, ENSG00000231703,
ENSG00000231840, ENSG00000231909, ENSG00000232022, ENSG00000232202, ENSG00000232406, ENSG00000232874, ENSG00000233008, ENSG00000233038, ENSG00000233396, ENSG00000233483, ENSG00000233780, ENSG00000233797, ENSG00000233937, ENSG00000234233, ENSG00000234350, ENSG00000234678, ENSG00000234688, ENSG00000235010, ENSG00000235042, ENSG00000235084, ENSG00000235214, ENSG00000235280, ENSG00000236008, ENSG00000236307, ENSG00000236519,
ENSG00000236617, ENSG00000236816, ENSG00000237004, ENSG00000237126, ENSG00000237301, ENSG00000237601, ENSG00000237753, ENSG00000237854, ENSG00000238123, ENSG00000238166, ENSG00000238287, ENSG00000239969, ENSG00000240063, ENSG00000240524, ENSG00000241146, ENSG00000242242, ENSG00000243225, ENSG00000244036, ENSG00000244167, ENSG00000244513, ENSG00000244627, ENSG00000244879, ENSG00000245322, ENSG00000245468, ENSG00000245552,
ENSG00000245750, ENSG00000245904, ENSG00000245910, ENSG00000245958, ENSG00000246263, ENSG00000246560, ENSG00000246889, ENSG00000247199, ENSG00000247324, ENSG00000247844, ENSG00000248121, ENSG00000248275, ENSG00000248278, ENSG00000248821, ENSG00000248925, ENSG00000248926, ENSG00000249216, ENSG00000249240, ENSG00000249378, ENSG00000249494, ENSG00000249540, ENSG00000249572, ENSG00000249673, ENSG00000249740, ENSG00000249763,
ENSG00000250264, ENSG00000250299, ENSG00000250622, ENSG00000251131, ENSG00000251450, ENSG00000251685, ENSG00000252192, ENSG00000252211, ENSG00000253133, ENSG00000253172, ENSG00000253234, ENSG00000253257, ENSG00000253320, ENSG00000253477, ENSG00000253603, ENSG00000253618, ENSG00000253669, ENSG00000253882, ENSG00000254233, ENSG00000254333, ENSG00000254635, ENSG00000254692, ENSG00000254732, ENSG00000254860, ENSG00000254893,
ENSG00000254929, ENSG00000255054, ENSG00000255073, ENSG00000255104, ENSG00000255136, ENSG00000255182, ENSG00000255267, ENSG00000255401, ENSG00000255432, ENSG00000255439, ENSG00000255508, ENSG00000255568, ENSG00000255585, ENSG00000255663, ENSG00000255835, ENSG00000255921, ENSG00000255992, ENSG00000256028, ENSG00000256500, ENSG00000256514, ENSG00000256591, ENSG00000256594, ENSG00000256632, ENSG00000256742, ENSG00000256825,
ENSG00000256843, ENSG00000256861, ENSG00000256950, ENSG00000256966, ENSG00000257052, ENSG00000257135, ENSG00000257155, ENSG00000257303, ENSG00000257355, ENSG00000257433, ENSG00000257489, ENSG00000257767, ENSG00000257800, ENSG00000257808, ENSG00000257878, ENSG00000258017, ENSG00000258101, ENSG00000258186, ENSG00000258285, ENSG00000258311, ENSG00000258446, ENSG00000258529, ENSG00000258539, ENSG00000258633, ENSG00000258653,
ENSG00000258665, ENSG00000258674, ENSG00000258677, ENSG00000258728, ENSG00000258881, ENSG00000258924, ENSG00000258957, ENSG00000258982, ENSG00000259060, ENSG00000259066, ENSG00000259164, ENSG00000259228, ENSG00000259235, ENSG00000259353, ENSG00000259354, ENSG00000259467, ENSG00000259522, ENSG00000259579, ENSG00000259595, ENSG00000259641, ENSG00000259699, ENSG00000259738, ENSG00000259784, ENSG00000259788, ENSG00000259943
